# superoxide anion generation

Organism: Homo sapiens
Source: miEAA, miRPathDB GO Biological process mature

microRNAs (3):
- hsa-miR-574-3p
- hsa-miR-133b
- hsa-miR-146a-5p
